Gene set: PMC4378994-pone.0116668.s006.xlsx-45 Common Genes up-Symbol
Species: Homo sapiens
Database: Enrichr library Rummagene signatures
Study: PMC4378994
Set type: gene sets mined from supplementary tables of open-access papers
Resource: https://rummagene.com/

Labelled up (37):
- CRK (CRK proto-oncogene, adaptor protein)
- STMN1 (stathmin 1)
- ERCC5 (ERCC excision repair 5, endonuclease)
- GABPA (GA binding protein transcription factor subunit alpha)
- MAP3K20 (mitogen-activated protein kinase kinase kinase 20)
- NEK7 (NIMA related kinase 7)
- WSB1 (WD repeat and SOCS box containing 1)
- LZTFL1 (leucine zipper transcription factor like 1)
- G3BP2 (G3BP stress granule assembly factor 2)
- PTPN1 (protein tyrosine phosphatase non-receptor type 1)
- PCSK7 (proprotein convertase subtilisin/kexin type 7)
- WDR1 (WD repeat domain 1)
- KLC1 (kinesin light chain 1)
- SERPINB7 (serpin family B member 7)
- NRBF2 (nuclear receptor binding factor 2)
- RNF150 (ring finger protein 150)
- TDG (thymine DNA glycosylase)
- SRPRA (SRP receptor subunit alpha)
- NGRN (neugrin, neurite outgrowth associated)
- PLS3 (plastin 3)
- CADM1 (cell adhesion molecule 1)
- DRAM1 (DNA damage regulated autophagy modulator 1)
- VLDLR (very low density lipoprotein receptor)
- MSRB3 (methionine sulfoxide reductase B3)
- ZNHIT6 (zinc finger HIT-type containing 6)
- STAG2 (STAG2 cohesin complex component)
- RCC2 (regulator of chromosome condensation 2)
- NEK6 (NIMA related kinase 6)
- DDX18 (DEAD-box helicase 18)
- MAMDC2 (MAM domain containing 2)
- STX3 (syntaxin 3)
- FAM217B (family with sequence similarity 217 member B)
- VAMP7 (vesicle associated membrane protein 7)
- ADH5 (alcohol dehydrogenase 5 (class III), chi polypeptide)
- CDK19 (cyclin dependent kinase 19)
- GRB10 (growth factor receptor bound protein 10)
- PDIA4 (protein disulfide isomerase family A member 4)
